Organism: Rattus norvegicus
Source: Alliance of Genome Resources disease annotations
Evidence codes: IEA electronic annotation

Associated genes (1):
- Brf1 (BRF1 general transcription factor IIIB subunit): implicated via orthology, IEA based on BRF1 (Hsa), BRF1 (Sce)

Disease: cerebellofaciodental syndrome
A syndrome that is characterized by delayed development, intellectual disability, abnormal facial and dental findings, and cerebellar hypoplasia and that has material basis in homozygous or compound heterozygous mutation in the BRF1 gene on chromosome 14q32.
Identifier: DOID:0080898
Synonyms: BRF1-RELATED CONDITION; cerebellar-facial-dental syndrome; CFDS
Parent terms: is a autosomal recessive disease; is a cerebellar ataxia; is a intellectual disability; is a tooth disease; is a syndrome; is a Facies; is a Developmental Disabilities
